Organism: Homo sapiens
Source: Harmonizome dataset GeneRIF Biological Term Annotations
Set type: biological term
Association: gene-biological term associations from literature-supported statements describing functions of genes
Measurement: association by literature curation

Genes (828):
MMP9, POSTN, BMX, ITGA4, XRCC1, LRP2, CP, IGHV1-69, GADD45B, SUMO1, AIF1, CHI3L1, HLA-DQB1, CLEC7A, TNFRSF8, ASIC3, CR2, NRP2, STIP1, LDLR, BLK, PPARG, ETS1, PML, PLA2G2A,
ITGB5, TRAF3IP2, MUC1, MSN, C1QC, CHGA, CD4, ADM, DKK1, FCGR1A, DDIT3, ARG1, KIR2DL3, TNFRSF10A, CCN1, CCR3, BACH2, GDF15, DCK, VTCN1, FCAR, MACIR, VIM, TNFRSF10D, ZC3H12A,
MEFV, TERT, HFE, CD83, CR1, EPCAM, HLA-B, E2F2, LEP, LAIR1, CCR9, IL4R, CCL21, OSM, FADD, SOD2, CFLAR, CD80, ZAP70, HAMP, NPPB, ADA, TLR1, CARD8, PADI2,
EMCN, IL23R, HLA-G, PRTN3, NOS2, CD34, FGF2, C4A, SYVN1, VCAM1, PTGS2, NAT2, CASP12, FOXJ3, ROBO3, CD244, CD44, RORC, TAP1, NR1H2, HNRNPA2B1, TGFB1, NEWENTRY, CTSS, INHBA,
CD6, CXCR4, PPBP, IL17F, SH2D2A, JAM3, TPP1, DEK, LILRA3, KIR2DL1, CSF2, MUC3A, OGG1, UNC5B, ITGB1, CCR2, ADIPOR1, IRF1, TGFBI, PIK3CA, IL7R, TLR5, ABCC11, CTNNB1, TNFSF8,
CDK6, NAT9, HLA-E, BCL2L1, NADSYN1, NPSR1, ITGA9, ATG16L1, S100A9, F2, ESR2, NFAT5, PRKDC, CRYGD, TNFSF9, SPAG16, CLEC16A, ANGPT2, CIP2A, GHRL, IL17A, S1PR1, CDKN1A, TNFRSF9, LTBR,
MAP3K5, RNASE2, SPA17, CRH, CYP1A1, TEK, TNFSF14, PTK2, BANK1, CLEC12A, AREG, TNIP1, RB1, IL33, PIK3CD, RAMP2, CD68, LTB4R2, COL1A1, ITCH, CD40LG, TLR7, IL1A, RUNX1, ACKR3,
TYRO3, ICAM1, ATIC, MIR346, FCN3, HRH4, CLEC4A, TPT1, PRL, CDK5RAP2, PRF1, SLC19A1, P2RX7, OSMR, TLR8, MMP14, CCRL2, LVRN, S100A12, CD101, GSN, FCGR2A, BID, MAPK8, CCL13,
KREMEN1, ENO1, MAP3K7, S100A4, IL2RA, IL26, BAD, EGR1, IL20, ORM1, ANGPT1, ADRB3, IL4, RELN, MSH6, CIITA, KLRC1, PARP1, PTGES, NRP1, NEDD9, PLA2G4A, ITGB2, ITGA1, KIR2DS1,
C3, DLL1, BMP4, CCN6, TF, ADIPOQ, LGALS9, HSD11B2, CD163, LEPQTL1, FCRLA, HLA-DRB1, ARL15, SNAI2, PSTPIP1, MYO9B, SFRP5, CSF1R, PDPN, AIRE, HMGB1, EGFR, IL18RAP, CD247, ENGASE,
IL16, CETP, MIR323A, DHCR7, NOX1, ARRB1, CCR5, APLN, IL17RC, ADAD1, CCL19, MALT1, PTX3, HIF1A, FLT3LG, ERAP1, ITLN1, GZMB, BCL2, CD274, STAT5A, PTPRJ, CD200R1, PSMB7, TNFRSF13C,
IL23A, ZBTB7A, CALR, NOD2, MMP13, MSRA, HOXD9, CCL18, PDCD5, PRKCH, SLC22A5, HSP90AA1, JAG1, VDR, DHODH, BRAF, ARRB2, TNFSF13B, TLR2, S100A8, CCR7, MTRR, MIR221, CD58, TLR10,
TBX5, GATA3, FZD5, BTK, MPO, A2M, LTB, RARRES2, COTL1, LTB4R, CYP7B1, TIMP3, MBP, PTPN11, IFNGR1, FASLG, DNASE1, DDX39B, KIR2DL2, XIAP, TNFSF12, TRA, PGLYRP1, SELE, TNIP3,
RAD51B, ID2, DCSTAMP, HLA-A, LCE3B, TPSAB1, PRDM1, C5, SERPINH1, EPAS1, CUL1, VEGFA, SPHK2, VIPR1, ALOX15, NR1H3, GHSR, CLEC4E, ADAMTS12, ABCB1, CLEC5A, CPAP, GP6, CST3, APOA1,
TNFRSF6B, CASP7, ENG, HTR2A, TNFAIP3, KIR2DS2, MUC5AC, SERPINE1, APOB, TREM1, BIRC3, FCN1, HSPD1, THBS1, TNFRSF17, PROC, IL19, MIF, CFTR, MAP2K4, MAPK3, BSG, NIN, PSMB9, SYK,
CXCL8, KLRD1, ERBB2, CNR1, TLR3, PLA2G7, DHFR, B4GALT1, GRN, CFH, FKBP5, NLRP3, HTRA1, KLRK1, TNFRSF12A, GUSB, CHID1, DEFA1, PTGS1, CLU, NCF4, TRPC5, CCL3L1, TRAF6, AMPD1,
CDH11, AFF3, PSORS1C2, JUN, CXCL10, CD276, SAA@, ENTPD1, TAGAP, FLT3, TNNI3, RETN, MMP1, DNASE2, TNFRSF1B, ICOS, UNC13D, MDM2, MIR16-1, BTNL2, IFNL1, CNR2, PADI4, MBL2, XCL1,
ADAMTS7, ITGAM, CPA6, DPP4, F2R, MAPK9, ACP5, IRAK1, ZC3HC1, HLA-DRB3, STAT4, MMP3, BAK1, NFKBIL1, CD36, SNAPIN, ACAN, TNFRSF18, ADORA2A, FCER2, TNFRSF14, IL17RA, VIP, NGFR, S1PR2,
PRLR, IL6R, SLIT3, TBX21, CX3CL1, GDF5, PTPRC, ADAM10, MTHFR, MIR155HG, SPHK1, MIR222, PERP, GNAQ, FABP4, LPAR3, CD200, NKAPL, MAP3K2, FCGR2B, ACP1, ADAMTS5, C5AR1, MAP2K7, SIAE,
TNFSF10, SIGLEC1, ADRB2, HEXB, PTPN2, CYP1A2, AHSG, C1QA, IDDM8, MTNR1B, BMP5, CCL23, REG1A, CD86, GGH, CXCL5, MYC, MDK, FPR1, C1QB, TNF, AKT1, SELP, IL13, RAP1A,
GFAP, CD40, COMP, IRF5, RPS6KA5, CHRNA7, MITF, ANPEP, MIR499A, SLC22A4, CLOCK, TRPC1, CYBB, GNB3, CD38, TREX1, STAT3, KLRB1, SH3RF1, LACC1, TLR9, SERPINA1, ITGAV, GSDMB, MIR132,
SIGIRR, CXCL13, CXCR3, MIR125B1, CCL25, ADAM17, RUNX3, TIMP1, KIR2DS4, IL18, SUMO4, IL2, F2RL1, C4B, BLTP1, CPB2, FOS, LPAR1, BCL2L11, HGF, FCGR3A, NLRP1, CREB1, SPP1, TNFSF4,
TNFAIP6, CALCA, EZR, HP, PTGER2, TXNDC5, NTN1, HDAC1, APOE, PDCD1LG2, CD1D, CD27, IL36A, TIMD4, WNT3A, AR, NFKB1, IGHA1, H19, FOXP3, CCL11, EFEMP2, TSLP, TNC, CD14,
NHERF1, BBC3, ZFP36, OSCAR, BPI, SFTPD, AGER, NCAM1, MSR1, CRP, AICDA, HSPB8, ITPR2, ANXA1, CHAT, CCR4, TP53, TNFSF11, SELENOS, CCL22, LGALS2, CD28, SLAMF7, ELAVL1, GPR15,
PRG4, IL12B, IL10, PFKFB3, CYP2D6, MIA3, LAMP3, MERTK, IL7, ANXA2, TNFSF13, SIRT6, MTOR, BGLAP, RHOA, SOCS1, CXCL14, XBP1, HEXA, FCRL3, MIR155, RPS6KA4, ARHGAP35, FAP, CXCL12,
NOD1, HDAC2, KPNA1, MRPL17, TIA1, IL34, CALCRL, CXCL16, LRP5, FPGS, PLB1, IGF1, NFATC1, MUC7, NCR2, MPG, RAB27A, HPSE, AHR, SAA1, GSTM1, GC, LRP1, HLA-DMB, IFNG,
SOD1, S1PR3, LILRB1, IL21R, SLC2A3, KLRG1, LCE3C, TACR1, FCGR3B, CMKLR1, IKBKE, IL15, DNMT3B, PDCD1, CARD14, NPHS1, TYMS, CABIN1, MBD4, MAPK1, CCL2, CX3CR1, ATP1A1, ADAMTS4, MAPK14,
IGF2, HLA-DRB4, NOTCH2, GPX1, TIRAP, CD2, CCL24, NPPC, CCL3, FLG, MIR146A, WNT5A, HLA-DMA, CCN2, SLC26A2, IL1RN, PIK3CG, FPR2, KLF12, MIR451A, IL21, IL37, TRPV1, PTPN22, MICA,
CHIT1, ADAM15, IL32, CCL5, IL24, MIR124-1, INHA, F3, TNFRSF1A, FCGRT, TNFRSF10B, MIR223, IL18R1, TRAF2, MMP2, STXBP6, COL2A1, SEMA3C, EFNB1, APOM, IL22, HLA-C, NCR1, EBAG9, IL9R,
IL27, KLRC2, IL6, CTSL, TNFSF15, CCL20, HLA-DPB1, REL, NAA25, TAC1, SEMA3A, CTSK, CASTOR1, SLC11A1, HLA-DRA, NFKBIA, NR3C1, PLAU, GSTP1, RAF1, MIA, TNFRSF11B, CTSB, CD63, A1BG,
PRKCD, AMH, BIRC5, HMOX1, TLR4, ALOX5, FOXO3, UNG, BCL6, PIN1, TPMT, NPY, TAP2, TAB2, GPI, CDH5, FSTL1, CAT, IL1B, MS4A1, IFN1@, RPTOR, ACE, TNFRSF25, EDN1,
ATM, CCL7, MMP10, IFNA2, HLA-DQA1, CTLA4, HAVCR1, BTLA, CD69, DEFA3, CCR6, FN1, CD209, SERPINA12, IL2RB, EGF, UNC5C, CEBPB, TRB, NGF, HAVCR2, HSPA4, TNFRSF11A, STEAP4, FBN1,
TRAF1, PTH, PRKCZ, RTKN2, PON1, HSPA5, NFKBIE, VIPR2, FAS, KCNK5, TCTA, CD226, CSF1, IL36B, GSTT1, XDH, CCR1, NAMPT, CHRM3, SOST, HSP90B1, CASC3, RBP4, LTA, NOS3,
IL18BP, KRT10, MUC3B

Gene list: arthritis
Arthritis (from Greek arthro-, joint + -itis, inflammation; plural: arthritides) is a form of joint disorder that involves inflammation of one or more joints. (Experimental Factor Ontology, EFO_0005856)
